Organism: Sus scrofa
Source: miEAA, miRBase Seed family mature

microRNAs (1):
ssc-miR-296-5p

microRNA set: AGGGCCC
